Organism: Sus scrofa
Source: Gene Ontology annotations
Aspect: biological process
Evidence codes: IBA biological aspect of ancestor; IEA electronic annotation

Genes annotated directly (3):
- SCN1B (sodium voltage-gated channel beta subunit 1): involved in, IBA
- SCN2B (sodium voltage-gated channel beta subunit 2): involved in, IBA; IEA
- SCN4B (sodium voltage-gated channel beta subunit 4): involved in, IBA

Genes annotated directly: involved in, IEA (7):
KCNE1 SCN3B KCNE2 PKP2 CACNA2D1 KCNJ2 CACNA1C

Further genes annotated to more specific terms (8):
ANK2 CDK5RAP1 KCNE4 KCNE5 KCNH2 KCNJ5 KCNJ8 KCNQ1

GO term: cardiac muscle cell action potential involved in contraction
An action potential that occurs in a cardiac muscle cell and is involved in its contraction.
Identifier: GO:0086002
Parent terms: is a cardiac muscle cell action potential; part of cardiac muscle cell contraction
Child terms with annotated genes: ventricular cardiac muscle cell action potential (12); atrial cardiac muscle cell action potential (6)
